# locus ceruleus

Organism: Homo sapiens
Source: Harmonizome dataset TISSUES Text-mining Tissue Protein Expression Evidence Scores
Set type: tissue
Association: protein-tissue associations from automated text-mining of biomedical literature
Measurement: association by text-mining

Genes (217):
TH, DBH, FOS, CRH, HCRT, SLC6A2, GAL, PNMT, OPRM1, CHAT, NPY, POMC, TAC1, NPS, PHOX2A, MAOA, ADRA2A, CRHR1, GALR3, TPH1, MAOB, HTR1A, HCRTR1, GALR1, DDC,
ADRA2C, SST, BCS1L, TACR1, ACHE, SLC18A2, GALR2, BDNF, GCH1, OPRL1, PNOC, SLC6A4, NTS, PDYN, TECTA, GAD2, NR3C1, CORT, NTF3, GDNF, KCNJ9, CARTPT, UCN, TXNL4B, NGF,
CREB1, PORCN, PENK, RGS4, MAPT, CCK, MECP2, ASCL1, TRH, OXR1, AVP, PTH2R, APP, MEA1, TPH2, SNCA, NPSR1, ADCY2, FAT1, GRK3, GPR151, HSD11B2, KCNJ16, GRIN2C, FOSB,
CA1, CHRNA4, SSTR1, PTH2, ATF2, NPB, UCN2, MARCHF7, HCRTR2, CALCA, RNF180, NTF4, CA4, SLC17A6, ADCYAP1R1, DRD2, RPGRIP1, HTR3A, SLC1A2, PREPL, GNRH1, NGB, RO60, JAG2, CDC37L1,
AP1M2, LHB, AP2M1, IL1B, GRIN2B, CGA, TAAR1, ARRB2, JUN, ADRA2B, ESR2, FOXP2, OXT, UCN3, NR2F6, GRIN2A, GRM5, TACR3, PPY, HLA-DOB, DECR1, QPCT, OR13H1, TMEFF1, TRPV1,
NR3C2, SYT17, ARRB1, BCHE, CNR1, GPHN, NRTN, RGS7, SLC17A7, GRM2, GNAO1, HK1, NPPA, IARS1, EN2, STK38, PSMA3, CALB1, GRM7, KCNK10, NTRK3, PHOX2B, EIF2AK3, CREB3, SLC17A5,
GCHFR, PSPN, INS, PRKN, TMEM245, SCG5, SUCLG2, GLB1, KCNK1, PACRG, GPR88, PSEN1, SSTR2, SNPH, VIP, RAP1GDS1, GRM4, F8A2, F8A1, PTK7, EDC3, TRIM37, KMO, SNCB, ADRB2,
BMP5, C3orf18, ESR1, APEH, RGS9, ATXN3, KCNJ10, NUB1, ADM, PVALB, SNED1, ARFRP1, EGR1, FGF8, RNASEH2A, CRHR2, CNTN2, KCNK5, NGFR, IGKV1-17, HSPB8, SYP, SNCG, ENO2, KCNK9,
BACE1, SCG2, KCNJ11, GPR50, GFAP, CCKBR, CRBN, ARTN, TACR2, GSTM1, GLP1R, LPP, CREM, RTN4, NRL, DMBX1, PDE4C
